cuprous ion binding
Canis lupus familiaris, Gene Ontology annotations

Binding to a cuprous ion, copper(1+).

Identifier: GO:1903136
Synonyms: copper(1+) binding; Cu(+) binding; Cu(I) binding
Parent terms: is a copper ion binding
Aspect: molecular function
Evidence codes: IBA biological aspect of ancestor; IEA electronic annotation

Genes annotated directly (2):
- SNCA (synuclein alpha): enables, IBA; IEA
- SNCG (synuclein gamma): enables, IBA; IEA

Genes annotated directly: enables, IEA (4):
ATP7A, COX17, PRNP, SNCB
